# gap junction channel activity involved in cardiac conduction electrical coupling (GO:0086075)

Organism: Homo sapiens
Source: miEAA, GO Annotations indirect mature

microRNAs (163):
hsa-miR-6888-5p hsa-miR-552-3p hsa-miR-6747-3p hsa-miR-4714-3p hsa-miR-450a-1-3p hsa-miR-23a-5p hsa-miR-4284 hsa-miR-4747-5p hsa-miR-3609 hsa-miR-4713-5p hsa-miR-6514-3p hsa-miR-6852-5p hsa-miR-619-5p hsa-miR-605-5p hsa-miR-548ah-5p hsa-miR-421 hsa-miR-372-5p hsa-miR-6741-3p hsa-miR-4287 hsa-miR-548aq-3p hsa-miR-1972 hsa-miR-548a-3p hsa-miR-6856-5p hsa-miR-4474-3p hsa-miR-373-5p
hsa-miR-4436b-5p hsa-miR-4639-3p hsa-miR-6778-3p hsa-miR-214-5p hsa-miR-6509-3p hsa-miR-510-3p hsa-miR-5589-5p hsa-miR-548ah-3p hsa-miR-6814-5p hsa-miR-660-3p hsa-miR-5189-5p hsa-miR-889-5p hsa-miR-3613-3p hsa-miR-4722-3p hsa-miR-532-5p hsa-miR-648 hsa-miR-548x-3p hsa-miR-7977 hsa-miR-520d-5p hsa-miR-513c-5p hsa-miR-942-5p hsa-miR-5787 hsa-miR-23a-3p hsa-miR-26b-3p hsa-miR-5196-5p
hsa-miR-512-3p hsa-miR-548am-3p hsa-miR-4772-3p hsa-miR-887-5p hsa-miR-2681-5p hsa-miR-4638-5p hsa-miR-6832-5p hsa-miR-26b-5p hsa-miR-5187-3p hsa-miR-548f-3p hsa-miR-5571-5p hsa-miR-877-3p hsa-miR-6736-5p hsa-miR-548az-3p hsa-miR-371a-5p hsa-miR-23b-5p hsa-miR-1-3p hsa-miR-6776-5p hsa-miR-548j-3p hsa-miR-6727-3p hsa-miR-1307-3p hsa-miR-654-3p hsa-miR-20a-5p hsa-miR-939-3p hsa-miR-3692-3p
hsa-miR-1343-3p hsa-miR-548ar-3p hsa-miR-4469 hsa-miR-130a-3p hsa-miR-4755-3p hsa-miR-636 hsa-miR-193b-5p hsa-miR-3187-5p hsa-miR-3913-5p hsa-miR-4762-5p hsa-miR-4279 hsa-miR-7153-3p hsa-miR-4430 hsa-miR-221-3p hsa-miR-206 hsa-miR-6836-3p hsa-miR-371b-5p hsa-miR-6860 hsa-miR-3122 hsa-miR-7159-5p hsa-miR-5001-3p hsa-miR-5582-3p hsa-miR-3065-5p hsa-miR-548e-3p hsa-miR-1262
hsa-miR-342-3p hsa-miR-24-3p hsa-miR-548ae-3p hsa-miR-23b-3p hsa-miR-2355-5p hsa-miR-6760-5p hsa-miR-524-5p hsa-miR-548aj-3p hsa-miR-1976 hsa-miR-382-3p hsa-miR-6777-3p hsa-miR-6758-5p hsa-miR-6742-3p hsa-miR-651-5p hsa-miR-6506-5p hsa-miR-3652 hsa-miR-1298-5p hsa-miR-6811-3p hsa-miR-5009-3p hsa-miR-138-2-3p hsa-miR-4796-3p hsa-miR-383-3p hsa-miR-7113-3p hsa-miR-222-3p hsa-miR-612
hsa-miR-4633-5p hsa-miR-6890-3p hsa-miR-4427 hsa-miR-4632-3p hsa-miR-6513-5p hsa-miR-4685-3p hsa-miR-1236-3p hsa-miR-4505 hsa-miR-6829-3p hsa-miR-200a-3p hsa-miR-580-5p hsa-miR-4701-3p hsa-miR-218-5p hsa-miR-6783-3p hsa-miR-629-3p hsa-miR-3182 hsa-miR-411-5p hsa-miR-4738-3p hsa-miR-1285-3p hsa-miR-6732-5p hsa-miR-4680-3p hsa-miR-181a-2-3p hsa-miR-4266 hsa-miR-505-3p hsa-miR-4690-5p
hsa-miR-6791-3p hsa-miR-186-5p hsa-miR-381-3p hsa-miR-595 hsa-miR-616-5p hsa-miR-514b-5p hsa-miR-4668-5p hsa-miR-6842-3p hsa-miR-34b-3p hsa-miR-6867-3p hsa-miR-3065-3p hsa-miR-150-5p hsa-miR-498-5p
